VDR (vitamin D receptor)
Homo sapiens, ChEA3 tissue library, brain

Content: genes co-expressed with the factor in samples of this tissue

Co-expressed genes (300):
MLPH PLAU AC009238.8 ITGA3 FOSL1 RTL3 ETS1 B4GALT1 ABCC3 MYO1C FXYD5 SDC1 SACK1G AC003002.6 CD151 CAVIN1 MMP13 PMM2 NNMT LOXL2 SEPHS2P1 PRRG4 TNFRSF9 CDCP1 TRIM16L
MYOF ADGRF4 MPLKIP TTLL8 GJB2 ZKSCAN7P1 TOR4A TGFB1 ARPC1B PLAUR NFKB2 KCNN4 KRT80 GNAI2P2 FCMR ZNF556 FCAR IGKV1OR2-108 SPOCD1 TBXA2R NIBAN2 AGXT ATP8B1 ITGA5 FBLIM1
VCL TNFRSF12A GPRC5A PYGL MVP PLP2 CD109 CNN2 LOX S100A16 OSMR TXNRD1 AREG ENTREP3 ADGRE5 PSMB4 LAMC2 VASP TRIM73 ITGB1 SP100 IRF1 TXN MOCOS TAGLN2
ABHD1 TRMT112P6 ITPR3 SERPINE1 PFN1 TUBA1C TRIM38 RUNX1 LIMS1 NOCT COL8A1 RHOD SLC1A5 C6orf132 AKR1C7P CAV1 MILR1 ACTN1 SP140L SLC30A2 PRSS23 ALDH1B1 CAV2 NIBAN1 EIF5A
MGST1 PITX1 S100A11 LIF APOBEC3G RP11-270M14.1 SLC35B1 SLC36A2 ERRFI1 HMGA1 SERAC1 ZNF844 NCMAP SAG ERAP2 EREG RP11-44F14.1 GGT6 PIGR WDR62 TRIM72 MMP2 KCNK6 CYB561A3 YBX1P1
RP11-566K19.12 COL6A2 ITGA11 RP11-154D6.2 KLHDC7B ENO3 MT1B ALDH1A3 IRAK1 PPP1CA TRBV7-3 CRIPTO3 TRBV12-3 MAGEB6 IGHVII-20-3 PLOD2 PDE11A SLFN13 PTPN14 SLC16A3 TP53 ATP8B3 CCT6A TUBB8P1 CMB9-22P13.1
PYCR1 APCDD1L PERM1 LTBR PSD4 DTX2 RP11-124D2.7 SHC1 RAC2 PSMA6 TGM2 MYEOV KRTAP4-1 OLA1P2 NDUFV2P1 ZC3HAV1 CA5A MMACHC GCNT3 FN1 STAP2 GBP6 NXN SLC50A1 KRTAP1-5
PADI3 APOBEC3C TGFBI TCIRG1 STMND1 AC111200.2 RP11-10O17.1 TMEM184A BIRC3 LTBP2 TRIM14 MMP14 MALL FHAD1 AC009967.3 RP11-545J16.1 PSMB7 ORC6 CGB8 RPL3 RP11-805F19.4 NDE1P2 LGALS1 CCND1 C19orf53
WDR1 SDHAF4 RP11-153I24.5 P3H4 TMPRSS13 HPSE GJD3 SLC29A4 IGSF23 CCDC38 PTGER2 NT5E IL24 TPM4 CTB-60B18.17 ZC3H12D KRTAP9-12P ATP6V0E1 VENTX TRGV7 MITD1 SLC28A2 CAVIN3 AC013461.1 PA2G4
MARVELD3 MT1P1 TRBV8-2 PXN DCBLD2 NLRP12 AC004076.7 SRM LRRD1 H2AZ1 CHCHD5 HMG20B RP11-28B23.1 DPP9 TLR10 EHD4 CLEC4C MAGEB10 DDX43P3 PTGIR SLC25A45 TMEM156 PLK3 ANXA4 TMEM40
ZNF969P ALDH3B1 NEK8 PABPC1 PML NPM1 RP11-417L14.1 AC110926.4 NUP42 IL12RB1 AHR TES QARS APOBEC3A RP11-443P15.2 EEF1A1P5 G6PD MYL12A SCIMP UGT1A8 SFI1 NME2 RP11-229P13.2 RP5-1000K24.2 MICC
ENPP1 CD3G SH2D3A LCE3D RRBP1 MLKL CPA4 RP11-515E23.1 ZNF554 TCF23 CRYBG1 TNFAIP8 PAN3 RP5-994D16.11 SMAGP AP006285.1 AP006285.2 GPR157 SLFN5 DGUOK RAX2 NANOG S100A10 IKZF3 KCTD9
